Gene signatures from one study
Organism: Mus musculus
Source: MSigDB 2026.2.Mm, chemical and genetic perturbations
Publication: Rampon C et al., PMID 11070096

An enriched environment is known to promote structural changes in the brain and to enhance learning and memory performance in rodents [Hebb, D. O. (1947) Am. Psychol. 2, 306-307]. To better understand the molecular mechanisms underlying these experience-dependent cognitive changes, we have used high-density oligonucleotide microarrays to analyze gene expression in the brain. Expression of a large number of genes changes in response to enrichment training, many of which can be linked to neuronal structure, synaptic plasticity, and transmission. A number of these genes may play important roles in modulating learning and memory capacity.

RAMPON_ENRICHED_LEARNING_ENVIRONMENT_EARLY_DN
Genes down-regulated in the brain cortex of mice that were exposed to an enriched learning environment for one day. Source: Table 1: 3 h or 6 h < 0.
11 genes: Casp6, Nrgn, Cit, Mcpt4, Mt3, Prep, Bax, Pafah1b1, Dnajb6, Rxra, Sptbn1

RAMPON_ENRICHED_LEARNING_ENVIRONMENT_EARLY_UP
Genes up-regulated in the brain cortex of mice that were exposed to an enriched learning environment for one day. Source: Table 1: 3 h or 6 h > 0.
16 genes: 4930598A11Rik, Ap2m1, Calm3, Dnmt1, Hnrnpm, Hspa5, Hypk, Map4k3, Mfap5, Phc2, Ptgds, Rhoa, Tac1, Tlk1, Trim25, Vamp2

RAMPON_ENRICHED_LEARNING_ENVIRONMENT_LATE_UP
Genes up-regulated in the brain cortex of mice that were exposed to an enriched learning environment for 2 or 14 days. Source: Table 1: 3h and 6 hr > 0.
21 genes: Dnpep, Zic1, Cttn, Calm3, Map4, Ppox, Btf3, Cdh2, Xpnpep1, Coro1a, Psmb3, Tbca, Vldlr, Sez6, Clpp, Xbp1, Dctn5, Polr2c, Dlg4, Dhx32, Calb2
